# ZNF652 (zinc finger protein 652)

Organism: Homo sapiens
Source: ChEA3 tissue library, prostate
Content: genes co-expressed with the factor in samples of this tissue

Co-expressed genes (300):
GOLGB1, ZNF708, ZBTB37, CCDC186, SECISBP2L, USF3, VPS13C, ZNF587, UBN2, ZBTB44, TNRC6B, MRTFB, FBXL20, TTC3, ZNF264, ELK4, CHD6, DMXL1, ZNF493, LPP, LCOR, HELZ, PHC3, PIAS2, ABCC4,
KMT2C, ATG2B, GCC2, RALGAPA1, FGD4, PPM1A, SLC4A4, SPG11, ZNF552, NEDD4L, ZNF431, MPV17L, BRWD1, RFX3, SMAD4, PCCA, NHLRC2, LONP2, ZNF587B, ZKSCAN1, PSMD10P1, ZNF528, ATXN2, CNTNAP2, ZNF91,
LIFR, AAK1, SYNRG, PDLIM5, MKLN1, ZNF233, THUMPD1, DOP1B, GK5, REPS2, KANSL1L, SMAD2, BIRC6, AL354822.1, DDX17, MAGI1, HOOK3, ATP8A1, DNAL1, ZNF737, PARD3B, BRAF, MDM4, GOLGA4, RAB3IP,
ABCA5, MYO9A, SMG1, ACADSB, RAB27A, NCOR1, SASH1, WDFY3, N4BP2L2, NKTR, MON2, FARP1, ZNF280D, STEAP2, INTS6, TET2, BLTP1, AGO3, DPY19L3, ZNF780B, TCAF1, RC3H1, INO80D, PIKFYVE, HERC1,
SAR1B, ZDHHC21, ZNF417, PLA2G12A, C1orf21, SMG1P1, LIG3, EXOSC6, ZNF814, SLC25A16, HLA-DQA1, CAMKK2, LNPEP, TRIP11, TUT7, HOMER2, FAM13C, HECTD4, ZNF559-ZNF177, ZNF33B, PCMTD1, ARFGEF3, UTRN, TAB3, BEND4,
AFF1, SERINC5, KRABD5, RP11-274B21.1, SLX4IP, HERC2P9, USP34, ZFP14, ZBTB25, TCTN1, COBLL1, BPTF, MGA, ZNF704, AFF4, ZNF841, AC092881.1, ADGRV1, ZNF621, MINDY2, SFT2D2, LONRF2, RANBP2, LATS1, ATF7IP,
ATP11B, FAM241A, ARL17B, ZNF236, PPP1R9A, NOPCHAP1, MORC4, CATSPER2, PPM1H, LRP2BP, POU5F2, NFIA, SEL1L, ASH1L, ATM, NUDT4, SPDYE16, SHPRH, NEDD4, SLC35A3, RABEP1, PLEKHA5, PTGR3, ATRX, ZNF506,
TNRC6C, FBXO25, ZNF808, MGAT4A, MBD5, CDY4P, ZNF320, MED28, ZNF562, LRRC37A3, SMARCA2, RPAP2, WDR93, NT5DC3, SPICE1, TENM1, TRPM8, DCAF16, ZNF37A, LRIG1, NFAT5, CLASP2, FAM111A, DDHD1, CDYL2,
PUS7L, ZNF667, PPM1K, OGT, ZNF586, KANSL1, BBIP1, DIP2A, IRGQ, NOTCH2NLA, NF1, ZBTB16, ZNF891, RBL2, OMG, MTMR10, UNC5C, ARIH1, CDKL5, ABAT, RBM47, ZNF613, SMG1P3, IL1R1, SCAF11,
ARID1B, TLK1, ZNF268, WDPCP, DNAJC10, RORA, PDE3B, AKAP11, ZNF782, GRK3, CFLAR, FRYL, EFCAB12, TRPM7, MSI2, CPEB3, SYNJ2BP, GARRE1, ZNF350, ZNF235, CSPG4P12, ZNF606, ZNF549, ESCO1, PIAS1,
ZNF470, TIGD1, ZNF577, TVP23C, SBF2, LCLAT1, PBOV1, ODF2L, POU2F1, PYGO1, ZNF880, ABI2, ZFYVE16, MPDZ, ACACA, GPR155, MYSM1, ZNF432, TAOK1, TAS2R30, CCDC125, ZNF445, MIPOL1, ZNF776, PAPPA,
TC2N, KIAA0825, BMPR1A, MTND4P32, AC074141.3, EFCAB13, POTEB, TEX9, AL136097.1, BMS1P1, RAB3B, MAK, ZNF382, ZNF37BP, FAM227A, RAB2B, ZNF609, RALGAPB, ZNF141, ZNF33A, RP11-124L9.2, BMPR2, HIPK2, ATAD2B, ENTPD5
